# siderophore biosynthetic process

Organism: Escherichia coli K-12
Source: Gene Ontology annotations
Aspect: biological process
Evidence codes: IBA biological aspect of ancestor; IEA electronic annotation; IMP mutant phenotype

The chemical reactions and pathways resulting in the formation of siderophores, low molecular weight Fe(III)-chelating substances made by aerobic or facultatively anaerobic bacteria, especially when growing under iron deficient conditions. The complexes of Fe(3+)-siderophores have very high stability constants and are taken up by specific transport systems by microorganisms; the subsequent release of iron requires enzymatic action.

Genes annotated directly (4):
- ahpC (alkyl hydroperoxide reductase, AhpC component): involved in, IMP PMID:23042987
- entA (2,3-dihydro-2,3-dihydroxybenzoate dehydrogenase): involved in, IEA
- entE (2,3-dihydroxybenzoate-AMP ligase): involved in, IEA
- ybdZ (enterobactin biosynthesis protein YbdZ): involved in, IBA

Further genes annotated to more specific terms (6):
entB, entC, entD, entF, entH, fadK

Identifier: GO:0019290
Synonyms: siderophore anabolism; siderophore biosynthesis; siderophore formation; siderophore synthesis
Parent terms: is a siderophore metabolic process; is a nonribosomal peptide biosynthetic process; is a secondary metabolite biosynthetic process
Child terms with annotated genes: catechol-containing siderophore biosynthetic process (9)
